# PMC5642521-oncotarget-08-69847-s002.xls-Sheet1-List Of Down Regulated Genes In KEAP1 Overexpression A549 Cells FC 1 5

Organism: Homo sapiens
Source: Enrichr library Rummagene signatures
Set type: gene sets mined from supplementary tables of open-access papers
Resource: https://rummagene.com/

Labelled down (578):
ALDOC, CFLAR, SPATS2L, CCL20, CXADR, GAB2, GREM1, COQ10B, OLFM1, CKAP2, DSEL, CTSO, CFL2, KIF5C, SLC2A14, AADAC, AOX1, SKP2, CYSTM1, S100A4, CDKN3, CYP4F2, EDIL3, AVPI1, TMEM158,
PIM1, IDH1, AKR1C2, F8, DUSP1, TBC1D2, NR0B1, DST, ALAS1, ENO2, LEPR, S100A3, CCN5, SLC2A12, OLA1, TMPO, EBF1, GRTP1, ORC2, PMS1, ELF3, TCEAL8, GBE1, CD55, GALNT12,
ADM, LYPLAL1, PARD6B, PPL, ITGB4, CEP20, CA12, HSPE1, TMEM237, HMG20B, MICB, TLK1, ASS1, PLSCR1, FBXL8, TXNRD2, MAPK3, HMGA1, NUDT8, SMCO4, NEK2, SEC14L1, PIR, CYP20A1, WNT5A,
LAYN, ZNF25, PHLDA1, GPRC5A, SRI, ZG16B, OSBPL1A, FAM24A, APOBEC3F, INSIG1, CEP70, NIBAN1, SSB, OLFML2A, VWA5A, TLCD5, WDSUB1, ST6GALNAC4, APOBEC3H, NFASC, AKR1C3, ST6GALNAC3, GTF3C3, MAP3K20, LPCAT1,
RALGPS2, TMEM171, RUMY3, NATD1, RUMY4, ARL6IP6, PLCG2, ADGRG1, SESTD1, AIP, TMEM107, CSTF3, GPD2, PHF21A, LDLR, PSMD14, LYRM9, SLC6A6, TM4SF1, CNOT6L, INO80C, MESP1, PTGER2, CHMP1B, RAB38,
LIFR, PPIL3, HK1, ALDH3A1, SNAPC3, HSPD1, NDUFB3, IDH2, PTPRJ, PGAP1, ALDH1A3, SLC44A2, SELENOM, CARD19, PREX1, MEST, RBMS1, TXNRD1, TMEM45A, OLFML2B, SLC25A12, NPC1, ARRB2, FAM24B, COBL,
PRR16, SHISA9, CCNYL2, CYP4F3, CBX7, PXYLP1, TTC32, ABCD3, SRGN, GPI, WBP2, MXD3, ALPK1, CHD2, IFIT1, TXNDC16, PDK1, NIF3L1, CRLF2, DOCK11, PTGR1, NAP1L1, GAB4, ELAPOR1, LXN,
FZD7, NABP1, TPPP3, HHIPL2, TRIM14, ABI2, METTL8, UGCG, GUCY1B1, PTPRM, LAMA3, SLC12A8, CYBRD1, KCTD19, ADRB2, CAVIN2, NT5M, DUSP5, CYP4F12, HIBCH, PNPLA3, TLE4, GPR155, SH3BGR, CITED2,
MPI, CFAP69, LIN7B, SORL1, KITLG, ABCG2, CTSC, STEAP1B, PCYOX1L, ANKRD10, LY6K, METTL5, SPAG4, DCLK2, RNASE4, TCEAL3, LMTK1, CLDN11, AR, ADD2, STXBP6, GABRE, EEIG2, WDR12, RND3,
GRAMD1C, FANCI, ADK, NEURL1B, DCAF17, PRXL2A, P3H2, THNSL1, JAK2, IGFBP1, RDM1, PPP4R4, CYP4F11, MICA, OSMR, NALCN, CDCA7, RUMY2, GIT2, PAQR8, PPP3CA, AHR, PLK2, NEIL3, VEGFC,
FOXL1, CDADC1, PMP22, NRCAM, PKP4, RIMKLA, STEAP1, INHBB, HK2, FBXO6, HECW2, NPTX1, CASP1, PLIN2, NBEAL1, KCNH2, CDC25C, PAQR5, ALDH6A1, SORT1, RPTOR, TMEM161B, PFKFB4, SPC25, MYPN,
GALNT13, SLC48A1, MILR1, PTGES, EID2B, ECHDC3, NUDCD2, CD47, CCNYL3, CORO2A, C1R, ARHGAP22, THRB, DSTYK, NCAPD2, ANG, TOX2, ITGA4, DLL3, FAM8A1, FGGY, IFIT1B, ARHGAP17, LGR4, LIMCH1,
KNSTRN, RUNX3, CASP8, PTCH1, HMOX1, CAMK2D, IFIT2, BIRC3, SH3GL3, LRP8, TCEAL5, ABTB3, FBXO32, GUCA1B, ATP8B1, SIPA1L2, BLVRB, ZNF287, CD9, PRKAR2B, FMNL2, NUDT7, IGFBP6, PTGR2, CDK5RAP2,
F2RL2, CPA4, FAM131C, GCLC, CCNA2, ABCA1, SPRY1, SEMA4B, DIPK1A, HMMR, EFHD2, MXI1, AKAP12, PDZK1IP1, HPCAL1, CUTC, TFPI, PPP1R3C, PCID2, PIM2, PIH1D1, PHF3, CDK18, SLFN5, SLC25A36,
ZFP36, RASL11A, ALX1, METTL27, CLIP4, ALS2, TBC1D8, FAM162A, MFSD6, PSMG4, TENT5B, CLDND2, TROAP, PPP1R9A, APOBEC3B, GLRX, EMP1, ZC3H15, NOTCH3, CKB, ARHGAP29, ABHD14B, NDRG1, RAD52, PSCA,
FAM20C, SUMO1, MTHFD2L, REEP2, ATP5MC3, SOX7, EVA1C, EID3, DMC1, ZMYND8, LSM11, AGBL2, HBQ1, PRKRA, SCD, MAP3K15, MPP1, HYCC2, CDKN2D, RAB26, TTYH2, PDE4B, APOBEC3D, EPS8, ISG20,
BMP6, SH2D5, BHLHE41, ABCC2, NEK6, NIPAL3, SIX1, NAMPT, APOBEC3G, FAH, CD68, PGK1, SLC6A15, MYLK, FDPS, CFD, SPOCK3, BACE2, POFUT4, AKR1C4, LETMD1, AUH, BZW1, CABYR, SNTA1,
CDCP1, RNF144B, AHNAK, TMOD1, TNFSF13B, PRKCH, FHL1, CPT1C, HERC4, CNKSR3, RRAGD, CHEK2, BCL6, PKD1L2, PEAR1, CTNNAL1, NUDT6, RMI2, SPC24, KRT8, SEL1L3, DHCR24, ERBIN, RGCC, ACSF2,
SERTAD2, NFE2L2, CREBRF, NDUFS1, PPFIBP2, ITPR1, FOSL1, HPSE, FAT4, LNPK, STXBP1, EOMES, FBLN1, SLCO2B1, BAG3, UBE2L6, KYNU, SAP30, IRS2, NQO2, TMEM231, APLP1, OSGEPL1, NOP58, DNAAF3,
SLC2A3, SLCO4A1, ZDHHC23, STAT1, PGD, SEMA3A, EPHA5, TFPI2, ANKRD29, NUPR2, TDRKH, HES7, CD44, CCL26, AMN1, NR2C1, STK17B, RPP25, AKR1C1, FAM216A, LPIN1, SUSD3, FAM107B, STAT4, GSAP,
PTGFR, HIP1, SOX9, TOB1, CERS6, GREB1, PDE5A, AP1M2, CCDC68, TENT5A, ARHGEF26, ETFB, ID2, SLC1A1, NMT2, SGO2, STRADB, IMMP2L, ANKRD44, RARB, IGFBP3, MAML3, NME3, KCTD18, RGMB,
AFG1L, WDR41, PIGP, MARS2, CCNYL1, ACYP1, MAPT, HILPDA, ITGBL1, NID2, NEDD4L, FUBP1, BNIP3, INSIG2, SLC5A3, CLK1, HSD17B14, TNNT1, MCRIP2, PRKAG2, ANP32E, ACAT2, RAB6B, PC, HAGH,
ARHGAP11A, PLAAT3, HCFC1R1, RUMY1, SQSTM1, SYNE3, GPAT3, TMEM42, COL13A1, SLC27A5, ALDH3B1, PLAT, ZSCAN30, MAOA, ANXA10, LGALS8, PAM, SOCS3, DMXL1, ERRFI1, FADS3, CCNG2, ITGB3, DAW1, ACOT13,
TSPAN7, EGLN3, MEGF6

Study: PMC5642521
